regulation of membrane repolarization during ventricular cardiac muscle cell action potential
Rattus norvegicus, Gene Ontology annotations

Any process that modulates the frequency, rate or extent of membrane repolarization during ventricular cardiac muscle cell action potential.

Identifier: GO:1905024
Parent terms: is a regulation of ventricular cardiac muscle cell membrane repolarization; is a regulation of membrane repolarization during cardiac muscle cell action potential
Regulates: regulates membrane repolarization during ventricular cardiac muscle cell action potential
Child terms with annotated genes: negative regulation of membrane repolarization during ventricular cardiac muscle cell action potential (1); positive regulation of membrane repolarization during ventricular cardiac muscle cell action potential (1)
Aspect: biological process
Evidence codes: ISO sequence orthology

Genes annotated directly (1):
- Casq2 (calsequestrin 2): involved in, ISO

Further genes annotated to more specific terms (2):
- Rnf207 (ring finger protein 207)
- Kcne3 (potassium voltage-gated channel subfamily E regulatory subunit 3)
